PODN (Homo sapiens): relations recorded in MSigDB transcription factor motif sets

PODN has its expression controlled by E2F1; E2F4; GATA3; HNF4A; JUN; MYOG; NF1; PAX4; RB1; REPIN1; SP1; SP3; SRF; TCF3; TFCP2; TFDP1; TFDP2; ZBTB18.